ribosome binding (GO:0043022)
Homo sapiens, miEAA, GO Annotations indirect mature

microRNAs (795):
hsa-let-7a-5p, hsa-let-7b-5p, hsa-let-7c-5p, hsa-let-7e-5p, hsa-let-7f-5p, hsa-miR-1-3p, hsa-miR-100-3p, hsa-miR-100-5p, hsa-miR-101-3p, hsa-miR-103a-3p, hsa-miR-106a-3p, hsa-miR-106a-5p, hsa-miR-106b-5p, hsa-miR-107, hsa-miR-10a-3p, hsa-miR-10a-5p, hsa-miR-10b-5p, hsa-miR-1180-3p, hsa-miR-122-5p, hsa-miR-1224-3p, hsa-miR-1226-3p, hsa-miR-1227-3p, hsa-miR-1229-3p, hsa-miR-122b-5p, hsa-miR-1233-5p,
hsa-miR-1237-3p, hsa-miR-1238-3p, hsa-miR-124-3p, hsa-miR-124-5p, hsa-miR-1244, hsa-miR-1247-3p, hsa-miR-1248, hsa-miR-1249-5p, hsa-miR-1250-3p, hsa-miR-1251-5p, hsa-miR-1253, hsa-miR-1255b-2-3p, hsa-miR-1257, hsa-miR-125a-3p, hsa-miR-125b-5p, hsa-miR-1260b, hsa-miR-1262, hsa-miR-1266-5p, hsa-miR-1267, hsa-miR-1275, hsa-miR-1277-5p, hsa-miR-1279, hsa-miR-128-3p, hsa-miR-1285-3p, hsa-miR-129-5p,
hsa-miR-1297, hsa-miR-1298-3p, hsa-miR-1298-5p, hsa-miR-1299, hsa-miR-1301-3p, hsa-miR-1303, hsa-miR-1306-5p, hsa-miR-130a-3p, hsa-miR-130b-3p, hsa-miR-130b-5p, hsa-miR-132-3p, hsa-miR-1321, hsa-miR-1324, hsa-miR-133a-3p, hsa-miR-1343-5p, hsa-miR-137-3p, hsa-miR-139-5p, hsa-miR-142-3p, hsa-miR-142-5p, hsa-miR-145-5p, hsa-miR-1468-3p, hsa-miR-146a-3p, hsa-miR-146a-5p, hsa-miR-146b-3p, hsa-miR-146b-5p,
hsa-miR-149-5p, hsa-miR-152-5p, hsa-miR-153-5p, hsa-miR-155-5p, hsa-miR-15a-5p, hsa-miR-15b-5p, hsa-miR-16-5p, hsa-miR-17-5p, hsa-miR-181a-2-3p, hsa-miR-181a-5p, hsa-miR-181b-5p, hsa-miR-181c-5p, hsa-miR-181d-5p, hsa-miR-182-5p, hsa-miR-1825, hsa-miR-1827, hsa-miR-183-5p, hsa-miR-185-5p, hsa-miR-186-5p, hsa-miR-18a-3p, hsa-miR-18a-5p, hsa-miR-18b-5p, hsa-miR-190a-3p, hsa-miR-1910-3p, hsa-miR-1913,
hsa-miR-192-5p, hsa-miR-193b-3p, hsa-miR-194-3p, hsa-miR-195-5p, hsa-miR-196a-5p, hsa-miR-196b-5p, hsa-miR-1972, hsa-miR-1976, hsa-miR-199a-5p, hsa-miR-199b-5p, hsa-miR-19a-3p, hsa-miR-19b-3p, hsa-miR-203a-3p, hsa-miR-203b-3p, hsa-miR-204-5p, hsa-miR-205-3p, hsa-miR-205-5p, hsa-miR-2053, hsa-miR-2054, hsa-miR-208a-3p, hsa-miR-208b-3p, hsa-miR-20a-3p, hsa-miR-20a-5p, hsa-miR-20b-3p, hsa-miR-20b-5p,
hsa-miR-21-5p, hsa-miR-210-3p, hsa-miR-210-5p, hsa-miR-211-3p, hsa-miR-211-5p, hsa-miR-2113, hsa-miR-2116-5p, hsa-miR-2117, hsa-miR-212-5p, hsa-miR-214-3p, hsa-miR-214-5p, hsa-miR-215-5p, hsa-miR-218-5p, hsa-miR-219b-3p, hsa-miR-22-3p, hsa-miR-22-5p, hsa-miR-221-3p, hsa-miR-221-5p, hsa-miR-222-3p, hsa-miR-2276-5p, hsa-miR-2278, hsa-miR-23b-3p, hsa-miR-24-3p, hsa-miR-2467-3p, hsa-miR-25-3p,
hsa-miR-2681-3p, hsa-miR-2682-5p, hsa-miR-26a-5p, hsa-miR-26b-5p, hsa-miR-27a-3p, hsa-miR-27b-3p, hsa-miR-296-3p, hsa-miR-296-5p, hsa-miR-29a-3p, hsa-miR-29b-3p, hsa-miR-29c-5p, hsa-miR-301a-3p, hsa-miR-301b-3p, hsa-miR-302a-3p, hsa-miR-302b-3p, hsa-miR-302b-5p, hsa-miR-302c-3p, hsa-miR-302c-5p, hsa-miR-302d-3p, hsa-miR-302d-5p, hsa-miR-302e, hsa-miR-302f, hsa-miR-3064-3p, hsa-miR-3064-5p, hsa-miR-3065-5p,
hsa-miR-30a-5p, hsa-miR-30b-5p, hsa-miR-30c-1-3p, hsa-miR-30c-2-3p, hsa-miR-30c-5p, hsa-miR-30d-5p, hsa-miR-30e-5p, hsa-miR-3119, hsa-miR-3120-3p, hsa-miR-3120-5p, hsa-miR-3124-3p, hsa-miR-3126-3p, hsa-miR-3133, hsa-miR-3135b, hsa-miR-3136-3p, hsa-miR-3137, hsa-miR-3140-5p, hsa-miR-3147, hsa-miR-3148, hsa-miR-3152-3p, hsa-miR-3159, hsa-miR-3162-5p, hsa-miR-3163, hsa-miR-3164, hsa-miR-3166,
hsa-miR-3173-5p, hsa-miR-3177-5p, hsa-miR-3180-5p, hsa-miR-3183, hsa-miR-3185, hsa-miR-3187-5p, hsa-miR-3194-5p, hsa-miR-32-5p, hsa-miR-3200-3p, hsa-miR-3200-5p, hsa-miR-320a-3p, hsa-miR-320b, hsa-miR-320c, hsa-miR-320d, hsa-miR-324-3p, hsa-miR-324-5p, hsa-miR-325, hsa-miR-328-3p, hsa-miR-328-5p, hsa-miR-329-3p, hsa-miR-331-3p, hsa-miR-335-5p, hsa-miR-339-5p, hsa-miR-33a-3p, hsa-miR-340-5p,
hsa-miR-342-3p, hsa-miR-342-5p, hsa-miR-345-3p, hsa-miR-34a-3p, hsa-miR-34a-5p, hsa-miR-34b-3p, hsa-miR-34b-5p, hsa-miR-34c-5p, hsa-miR-3529-3p, hsa-miR-3606-3p, hsa-miR-3606-5p, hsa-miR-3609, hsa-miR-361-5p, hsa-miR-3612, hsa-miR-3614-5p, hsa-miR-3616-3p, hsa-miR-3616-5p, hsa-miR-3617-3p, hsa-miR-3619-5p, hsa-miR-362-3p, hsa-miR-362-5p, hsa-miR-3620-3p, hsa-miR-3622b-5p, hsa-miR-363-3p, hsa-miR-3652,
hsa-miR-3657, hsa-miR-3658, hsa-miR-365a-3p, hsa-miR-365b-3p, hsa-miR-3662, hsa-miR-3663-5p, hsa-miR-3664-3p, hsa-miR-3664-5p, hsa-miR-3666, hsa-miR-367-3p, hsa-miR-3686, hsa-miR-3688-3p, hsa-miR-3689d, hsa-miR-369-3p, hsa-miR-3692-3p, hsa-miR-370-5p, hsa-miR-3714, hsa-miR-371a-5p, hsa-miR-371b-5p, hsa-miR-372-3p, hsa-miR-372-5p, hsa-miR-373-3p, hsa-miR-373-5p, hsa-miR-374a-5p, hsa-miR-374b-3p,
hsa-miR-374b-5p, hsa-miR-374c-5p, hsa-miR-375-3p, hsa-miR-376b-5p, hsa-miR-376c-3p, hsa-miR-376c-5p, hsa-miR-377-3p, hsa-miR-377-5p, hsa-miR-378a-5p, hsa-miR-378g, hsa-miR-382-3p, hsa-miR-383-3p, hsa-miR-3908, hsa-miR-3912-3p, hsa-miR-3922-5p, hsa-miR-3924, hsa-miR-3925-3p, hsa-miR-3926, hsa-miR-3929, hsa-miR-3934-3p, hsa-miR-3934-5p, hsa-miR-3937, hsa-miR-3942-3p, hsa-miR-3942-5p, hsa-miR-3945,
hsa-miR-3973, hsa-miR-3978, hsa-miR-409-3p, hsa-miR-410-3p, hsa-miR-412-3p, hsa-miR-421, hsa-miR-423-3p, hsa-miR-424-5p, hsa-miR-425-5p, hsa-miR-4251, hsa-miR-4252, hsa-miR-4253, hsa-miR-4255, hsa-miR-4257, hsa-miR-4267, hsa-miR-4270, hsa-miR-4272, hsa-miR-4273, hsa-miR-4276, hsa-miR-4280, hsa-miR-4282, hsa-miR-4284, hsa-miR-4286, hsa-miR-4287, hsa-miR-4289,
hsa-miR-4291, hsa-miR-4295, hsa-miR-4308, hsa-miR-4311, hsa-miR-4328, hsa-miR-433-3p, hsa-miR-4421, hsa-miR-4422, hsa-miR-4423-5p, hsa-miR-4425, hsa-miR-4429, hsa-miR-4430, hsa-miR-4433a-5p, hsa-miR-4433b-5p, hsa-miR-4436a, hsa-miR-4436b-3p, hsa-miR-4441, hsa-miR-4443, hsa-miR-4446-5p, hsa-miR-4447, hsa-miR-4455, hsa-miR-4456, hsa-miR-4462, hsa-miR-4465, hsa-miR-4468,
hsa-miR-4471, hsa-miR-4472, hsa-miR-4474-5p, hsa-miR-4477b, hsa-miR-4478, hsa-miR-4486, hsa-miR-4493, hsa-miR-4495, hsa-miR-4496, hsa-miR-449a, hsa-miR-449b-5p, hsa-miR-449c-5p, hsa-miR-4501, hsa-miR-4505, hsa-miR-450b-5p, hsa-miR-4511, hsa-miR-4518, hsa-miR-4520-2-3p, hsa-miR-4520-3p, hsa-miR-4522, hsa-miR-4524a-5p, hsa-miR-4524b-3p, hsa-miR-4524b-5p, hsa-miR-4525, hsa-miR-4529-3p,
hsa-miR-4539, hsa-miR-454-3p, hsa-miR-4632-5p, hsa-miR-4633-5p, hsa-miR-4635, hsa-miR-4643, hsa-miR-4645-3p, hsa-miR-4649-3p, hsa-miR-4649-5p, hsa-miR-4650-5p, hsa-miR-4651, hsa-miR-4659a-3p, hsa-miR-4659b-3p, hsa-miR-466, hsa-miR-4665-5p, hsa-miR-4668-5p, hsa-miR-4670-3p, hsa-miR-4671-5p, hsa-miR-4676-5p, hsa-miR-4677-5p, hsa-miR-4680-5p, hsa-miR-4682, hsa-miR-4684-5p, hsa-miR-4685-3p, hsa-miR-4694-3p,
hsa-miR-4699-3p, hsa-miR-4699-5p, hsa-miR-4700-3p, hsa-miR-4701-3p, hsa-miR-4703-5p, hsa-miR-4707-5p, hsa-miR-4709-3p, hsa-miR-4709-5p, hsa-miR-4715-3p, hsa-miR-4716-5p, hsa-miR-4717-5p, hsa-miR-4719, hsa-miR-4720-3p, hsa-miR-4723-3p, hsa-miR-4723-5p, hsa-miR-4724-3p, hsa-miR-4724-5p, hsa-miR-4725-5p, hsa-miR-4731-3p, hsa-miR-4733-3p, hsa-miR-4735-3p, hsa-miR-4736, hsa-miR-4739, hsa-miR-4749-3p, hsa-miR-4753-3p,
hsa-miR-4753-5p, hsa-miR-4755-5p, hsa-miR-4756-5p, hsa-miR-4757-5p, hsa-miR-4764-3p, hsa-miR-4766-3p, hsa-miR-4768-5p, hsa-miR-4772-5p, hsa-miR-4777-3p, hsa-miR-4782-5p, hsa-miR-4786-5p, hsa-miR-4789-3p, hsa-miR-4789-5p, hsa-miR-4790-3p, hsa-miR-4793-3p, hsa-miR-4794, hsa-miR-4795-5p, hsa-miR-4796-3p, hsa-miR-4799-5p, hsa-miR-4801, hsa-miR-4802-3p, hsa-miR-4804-3p, hsa-miR-484, hsa-miR-485-5p, hsa-miR-487a-3p,
hsa-miR-487b-3p, hsa-miR-488-3p, hsa-miR-491-3p, hsa-miR-494-3p, hsa-miR-497-5p, hsa-miR-499a-5p, hsa-miR-5000-3p, hsa-miR-5006-3p, hsa-miR-500a-3p, hsa-miR-5010-3p, hsa-miR-5010-5p, hsa-miR-5011-5p, hsa-miR-503-5p, hsa-miR-504-3p, hsa-miR-504-5p, hsa-miR-5047, hsa-miR-505-3p, hsa-miR-508-5p, hsa-miR-5088-3p, hsa-miR-5093, hsa-miR-510-3p, hsa-miR-510-5p, hsa-miR-5100, hsa-miR-511-3p, hsa-miR-512-5p,
hsa-miR-513a-3p, hsa-miR-513a-5p, hsa-miR-513c-3p, hsa-miR-513c-5p, hsa-miR-514a-5p, hsa-miR-514b-5p, hsa-miR-516b-5p, hsa-miR-517-5p, hsa-miR-5189-5p, hsa-miR-518a-5p, hsa-miR-518c-5p, hsa-miR-5190, hsa-miR-5197-5p, hsa-miR-519d-3p, hsa-miR-519d-5p, hsa-miR-520a-3p, hsa-miR-520a-5p, hsa-miR-520b-3p, hsa-miR-520c-3p, hsa-miR-520d-3p, hsa-miR-520e-3p, hsa-miR-520f-3p, hsa-miR-520g-3p, hsa-miR-520h, hsa-miR-525-5p,
hsa-miR-526b-3p, hsa-miR-527, hsa-miR-539-5p, hsa-miR-544a, hsa-miR-548aa, hsa-miR-548ac, hsa-miR-548ae-3p, hsa-miR-548ah-3p, hsa-miR-548ah-5p, hsa-miR-548aj-3p, hsa-miR-548aj-5p, hsa-miR-548am-3p, hsa-miR-548an, hsa-miR-548ap-3p, hsa-miR-548aq-3p, hsa-miR-548as-3p, hsa-miR-548au-3p, hsa-miR-548av-3p, hsa-miR-548av-5p, hsa-miR-548aw, hsa-miR-548az-5p, hsa-miR-548bb-3p, hsa-miR-548c-3p, hsa-miR-548d-3p, hsa-miR-548e-5p,
hsa-miR-548f-5p, hsa-miR-548g-3p, hsa-miR-548g-5p, hsa-miR-548h-3p, hsa-miR-548j-3p, hsa-miR-548k, hsa-miR-548l, hsa-miR-548n, hsa-miR-548p, hsa-miR-548s, hsa-miR-548t-3p, hsa-miR-548t-5p, hsa-miR-548x-3p, hsa-miR-548x-5p, hsa-miR-548z, hsa-miR-550a-5p, hsa-miR-551b-5p, hsa-miR-552-5p, hsa-miR-5571-3p, hsa-miR-5580-3p, hsa-miR-5580-5p, hsa-miR-5582-3p, hsa-miR-5587-3p, hsa-miR-5589-3p, hsa-miR-5589-5p,
hsa-miR-5590-3p, hsa-miR-5591-3p, hsa-miR-561-3p, hsa-miR-564, hsa-miR-5680, hsa-miR-5681a, hsa-miR-5681b, hsa-miR-5690, hsa-miR-5692b, hsa-miR-5692c, hsa-miR-5697, hsa-miR-5698, hsa-miR-5699-3p, hsa-miR-5700, hsa-miR-5706, hsa-miR-573, hsa-miR-575, hsa-miR-576-3p, hsa-miR-577, hsa-miR-5787, hsa-miR-582-3p, hsa-miR-589-3p, hsa-miR-589-5p, hsa-miR-590-3p, hsa-miR-593-3p,
hsa-miR-595, hsa-miR-607, hsa-miR-6072, hsa-miR-608, hsa-miR-6081, hsa-miR-6083, hsa-miR-609, hsa-miR-6090, hsa-miR-612, hsa-miR-6124, hsa-miR-6128, hsa-miR-6131, hsa-miR-6134, hsa-miR-615-3p, hsa-miR-616-3p, hsa-miR-616-5p, hsa-miR-617, hsa-miR-619-3p, hsa-miR-622, hsa-miR-625-5p, hsa-miR-628-3p, hsa-miR-635, hsa-miR-640, hsa-miR-642a-5p, hsa-miR-646,
hsa-miR-650, hsa-miR-6500-3p, hsa-miR-6501-3p, hsa-miR-6501-5p, hsa-miR-6504-3p, hsa-miR-6504-5p, hsa-miR-6505-3p, hsa-miR-6507-5p, hsa-miR-6509-5p, hsa-miR-651-5p, hsa-miR-6511a-5p, hsa-miR-6512-3p, hsa-miR-6512-5p, hsa-miR-6513-3p, hsa-miR-6514-3p, hsa-miR-6515-5p, hsa-miR-6516-3p, hsa-miR-652-3p, hsa-miR-653-5p, hsa-miR-655-3p, hsa-miR-660-5p, hsa-miR-661, hsa-miR-664a-3p, hsa-miR-664a-5p, hsa-miR-665,
hsa-miR-670-3p, hsa-miR-6720-5p, hsa-miR-6724-5p, hsa-miR-6729-3p, hsa-miR-6729-5p, hsa-miR-6730-5p, hsa-miR-6731-5p, hsa-miR-6732-3p, hsa-miR-6735-5p, hsa-miR-6736-3p, hsa-miR-6736-5p, hsa-miR-6738-3p, hsa-miR-6739-3p, hsa-miR-6741-3p, hsa-miR-6741-5p, hsa-miR-6744-3p, hsa-miR-6746-5p, hsa-miR-6747-3p, hsa-miR-675-5p, hsa-miR-6750-3p, hsa-miR-6751-5p, hsa-miR-6752-3p, hsa-miR-6753-3p, hsa-miR-6754-5p, hsa-miR-6756-5p,
hsa-miR-6757-3p, hsa-miR-6760-5p, hsa-miR-6763-3p, hsa-miR-6766-5p, hsa-miR-6769b-3p, hsa-miR-6770-5p, hsa-miR-6771-5p, hsa-miR-6772-5p, hsa-miR-6773-5p, hsa-miR-6774-5p, hsa-miR-6776-3p, hsa-miR-6778-5p, hsa-miR-6782-5p, hsa-miR-6785-3p, hsa-miR-6787-3p, hsa-miR-6788-5p, hsa-miR-6790-3p, hsa-miR-6795-5p, hsa-miR-6797-5p, hsa-miR-6798-5p, hsa-miR-6799-3p, hsa-miR-6799-5p, hsa-miR-6800-3p, hsa-miR-6800-5p, hsa-miR-6802-3p,
hsa-miR-6802-5p, hsa-miR-6803-5p, hsa-miR-6807-5p, hsa-miR-6808-3p, hsa-miR-6808-5p, hsa-miR-6809-3p, hsa-miR-6811-3p, hsa-miR-6813-3p, hsa-miR-6817-3p, hsa-miR-6818-3p, hsa-miR-6819-3p, hsa-miR-6820-3p, hsa-miR-6821-3p, hsa-miR-6821-5p, hsa-miR-6828-3p, hsa-miR-6832-3p, hsa-miR-6833-3p, hsa-miR-6835-3p, hsa-miR-6838-5p, hsa-miR-6842-3p, hsa-miR-6844, hsa-miR-6847-3p, hsa-miR-6849-3p, hsa-miR-6851-3p, hsa-miR-6851-5p,
hsa-miR-6853-5p, hsa-miR-6854-3p, hsa-miR-6858-3p, hsa-miR-6859-3p, hsa-miR-6860, hsa-miR-6862-5p, hsa-miR-6865-3p, hsa-miR-6868-3p, hsa-miR-6868-5p, hsa-miR-6870-5p, hsa-miR-6873-3p, hsa-miR-6875-3p, hsa-miR-6877-3p, hsa-miR-6878-3p, hsa-miR-6878-5p, hsa-miR-6879-3p, hsa-miR-6879-5p, hsa-miR-6880-5p, hsa-miR-6884-5p, hsa-miR-6885-5p, hsa-miR-6887-5p, hsa-miR-6888-3p, hsa-miR-6889-3p, hsa-miR-6891-3p, hsa-miR-6892-3p,
hsa-miR-6893-5p, hsa-miR-6895-3p, hsa-miR-7-1-3p, hsa-miR-7-2-3p, hsa-miR-7107-3p, hsa-miR-7109-5p, hsa-miR-7110-3p, hsa-miR-7111-5p, hsa-miR-7151-3p, hsa-miR-7151-5p, hsa-miR-7153-5p, hsa-miR-7154-5p, hsa-miR-7155-3p, hsa-miR-7156-3p, hsa-miR-7156-5p, hsa-miR-7158-3p, hsa-miR-7159-5p, hsa-miR-7160-5p, hsa-miR-744-3p, hsa-miR-744-5p, hsa-miR-760, hsa-miR-761, hsa-miR-764, hsa-miR-766-3p, hsa-miR-767-3p,
hsa-miR-769-3p, hsa-miR-769-5p, hsa-miR-7703, hsa-miR-7843-5p, hsa-miR-7845-5p, hsa-miR-7847-3p, hsa-miR-7850-5p, hsa-miR-7851-3p, hsa-miR-7853-5p, hsa-miR-7973, hsa-miR-7976, hsa-miR-7977, hsa-miR-8054, hsa-miR-8059, hsa-miR-8060, hsa-miR-8068, hsa-miR-8073, hsa-miR-8085, hsa-miR-8485, hsa-miR-874-3p, hsa-miR-875-3p, hsa-miR-875-5p, hsa-miR-877-3p, hsa-miR-877-5p, hsa-miR-885-5p,
hsa-miR-888-3p, hsa-miR-891a-3p, hsa-miR-9-3p, hsa-miR-9-5p, hsa-miR-921, hsa-miR-922, hsa-miR-92a-1-5p, hsa-miR-92a-2-5p, hsa-miR-92a-3p, hsa-miR-92b-3p, hsa-miR-93-3p, hsa-miR-93-5p, hsa-miR-939-3p, hsa-miR-939-5p, hsa-miR-940, hsa-miR-95-5p, hsa-miR-96-3p, hsa-miR-98-5p, hsa-miR-99b-3p, hsa-miR-99b-5p
